# PEX2 (peroxisomal biogenesis factor 2) (part 3 of 3)

Organism: Homo sapiens
Source: TFLink, small- and large-scale evidence

Targets, continued:
RASSF2, RASSF4, RASSF5, RAVER1, RB1, RB1CC1, RBBP4, RBBP5, RBBP6, RBBP7, RBBP8, RBBP9, RBCK1, RBFOX3, RBIS, RBKS, RBL1, RBM10, RBM12, RBM12B, RBM14, RBM15B, RBM18, RBM22, RBM23,
RBM25, RBM26, RBM3, RBM33, RBM34, RBM39, RBM4, RBM41, RBM42, RBM43, RBM45, RBM47, RBM48, RBM4B, RBM5, RBM6, RBM8A, RBMS1, RBMX, RBMXL1, RBPJ, RBPMS, RC3H1, RC3H2, RCAN1,
RCAN2, RCBTB2, RCC1, RCC2, RCCD1, RCE1, RCHY1, RCL1, RCN1, RCN3, RCOR1, RCOR2, RCOR3, RDH10, RDH12, RDH13, RDH5, REC8, RECQL, RECQL4, RECQL5, REEP2, REEP3, REEP5, REL,
RELA, RELT, REM2, RENBP, REPIN1, REPS1, RER1, RERE, RESF1, REST, RETREG2, REV1, REV3L, REX1BD, REXO1, REXO2, REXO4, REXO5, RFC1, RFC2, RFC4, RFC5, RFESD, RFFL, RFK,
RFNG, RFWD3, RFX1, RFX2, RFX3, RFX7, RFX8, RFXANK, RGL1, RGL2, RGS12, RGS20, RGS3, RGS5, RGS7, RGS9, RHBDD1, RHBDD2, RHBDD3, RHBDF1, RHBDF2, RHBDL1, RHEB, RHEX, RHOBTB3,
RHOC, RHOF, RHOG, RHOQ, RHOT2, RHPN1, RHPN2, RIBC1, RIBC2, RIC1, RIC8A, RIC8B, RICTOR, RIF1, RIGI, RIIAD1, RILP, RILPL2, RIMOC1, RIMS1, RIN1, RIOK2, RIOK3, RIPOR1, RIPOR3,
RIT1, RLF, RLIG1, RLIM, RLN1, RMC1, RMDN1, RMDN3, RMI1, RMND1, RMND5B, RMP64, RNASE11, RNASEH2B, RNASEH2C, RNASET2, RND3, RNF10, RNF11, RNF111, RNF115, RNF123, RNF126, RNF13, RNF130,
RNF138, RNF139, RNF14, RNF141, RNF145, RNF149, RNF151, RNF157, RNF166, RNF167, RNF181, RNF187, RNF19A, RNF207, RNF212, RNF213, RNF214, RNF217, RNF220, RNF224, RNF225, RNF227, RNF24, RNF31, RNF32,
RNF34, RNF38, RNF40, RNF44, RNF7, RNFT1, RNGTT, RNH1, RNPC3, RNPEP, RNPEPL1, RNPS1, RO60, ROBO3, ROBO4, ROCK2, ROGDI, ROM1, ROMO1, ROPN1L, ROR2, RPA1, RPA2, RPA3, RPAP1,
RPAP2, RPAP3, RPE, RPGRIP1L, RPH3A, RPIA, RPL10, RPL10A, RPL11, RPL12, RPL13, RPL13A, RPL14, RPL15, RPL17, RPL17-C18orf32, RPL18, RPL18A, RPL19, RPL21, RPL22, RPL22L1, RPL23, RPL23A, RPL24,
RPL26, RPL26L1, RPL27, RPL27A, RPL28, RPL3, RPL30, RPL31, RPL32, RPL34, RPL35A, RPL36, RPL36A, RPL36A-HNRNPH2, RPL36AL, RPL37, RPL37A, RPL39, RPL39L, RPL4, RPL41, RPL5, RPL6, RPL7, RPL7A,
RPL7L1, RPL8, RPL9, RPLP0, RPLP1, RPLP2, RPN1, RPP14, RPP25, RPP25L, RPRD1A, RPRD1B, RPRD2, RPS10, RPS11, RPS13, RPS14, RPS15, RPS15A, RPS16, RPS17, RPS18, RPS19, RPS19BP1, RPS2,
RPS20, RPS21, RPS23, RPS24, RPS25, RPS27, RPS27A, RPS27L, RPS29, RPS3, RPS3A, RPS4X, RPS5, RPS6, RPS6KA1, RPS6KA2, RPS6KA4, RPS6KA5, RPS6KB1, RPS6KB2, RPS6KL1, RPS7, RPS8, RPS9, RPSA,
RPTOR, RPUSD1, RPUSD3, RPUSD4, RRAD, RRAGA, RRAGC, RRAGD, RRAS, RREB1, RRH, RRM1, RRM2, RRM2B, RRP1, RRP12, RRP15, RRP36, RRP7A, RRP8, RSAD1, RSAD2, RSBN1, RSBN1L, RSF1,
RSKR, RSL1D1, RSL24D1, RSPH1, RSPH14, RSPH3, RSPH4A, RSPH6A, RSPH9, RSPO3, RSRC1, RSRC2, RSRP1, RTEL1, RTEL1-TNFRSF6B, RTF1, RTF2, RTKN, RTL10, RTL5, RTL8A, RTN2, RTN4, RTN4RL2, RTP4,
RTRAF, RUBCN, RUBCNL, RUFY1, RUFY2, RUNX1, RUNX1T1, RUNX2, RUNX3, RUSC1, RUSC2, RUVBL2, RWDD1, RWDD3, RXFP4, RXRB, RYR1, RYR3, S100A10, S100A11, S100A13, S100A14, S100A2, S100A5, S100A8,
S100PBP, S1PR4, SACK1D, SACK1E, SACK1H, SACM1L, SACS, SAE1, SAFB, SAFB2, SAMD11, SAMD13, SAMD14, SAMD15, SAMD4B, SAMHD1, SAMM50, SANBR, SAP18, SAP25, SAP30, SAP30BP, SAP30L, SAPCD1, SAR1A,
SAR1B, SARAF, SARDH, SARM1, SARNP, SARS1, SARS2, SART1, SART3, SASH1, SAT1, SATB1, SATB2, SAXO1, SAXO4, SAXO6, SBF1, SBNO1, SBNO2, SC5D, SCAF1, SCAF11, SCAF4, SCAF8, SCAI,
SCAMP1, SCAMP2, SCAMP3, SCAMP4, SCAP, SCARB1, SCARF1, SCCPDH, SCFD1, SCG5, SCGB1D1, SCIMP, SCIN, SCLY, SCMH1, SCN1B, SCN3A, SCN8A, SCNM1, SCNN1A, SCNN1G, SCO2, SCP2, SCPEP1, SCRIB,
SCRN3, SCRT1, SCUBE1, SCUBE3, SCX, SCYL1, SCYL3, SDC1, SDCBP, SDCBP2, SDCCAG8, SDE2, SDF2, SDHA, SDHAF2, SDHAF3, SDHAF4, SDHD, SDK1, SDR39U1, SDSL, SEBOX, SEC11A, SEC11C, SEC13,
SEC14L1, SEC14L2, SEC16A, SEC16B, SEC22A, SEC22C, SEC23B, SEC23IP, SEC24C, SEC24D, SEC31A, SEC31B, SEC61A1, SEC62, SEC63, SECISBP2, SECISBP2L, SEH1L, SEL1L3, SELENOF, SELENOH, SELENOI, SELENON, SELENOO, SELENOS,
SELENOW, SELPLG, SEMA3B, SEMA3F, SEMA4A, SEMA4B, SEMA4C, SEMA4D, SEMA7A, SENP3, SENP5, SENP6, SEPTIN1, SEPTIN11, SEPTIN2, SEPTIN6, SEPTIN7, SEPTIN9, SERAC1, SERBP1, SERF2, SERGEF, SERHL2, SERINC4, SERP1,
SERPINB10, SERPINC1, SERPINE1, SERPINE3, SERPINF1, SERPING1, SERPINH1, SERPINI1, SERTAD2, SERTAD3, SESN1, SESN3, SESTD1, SET, SETD1A, SETD5, SETD6, SETD7, SETD9, SETDB1, SETDB2, SETMAR, SETX, SEZ6, SEZ6L2,
SF1, SF3A1, SF3A2, SF3A3, SF3B1, SF3B2, SF3B3, SF3B4, SF3B5, SF3B6, SFI1, SFMBT1, SFMBT2, SFN, SFPQ, SFT2D1, SFT2D3, SFXN4, SFXN5, SGK2, SGK3, SGMS1, SGO1, SGPP1, SGSM2,
SGSM3, SGTA, SGTB, SH2B1, SH2B2, SH2B3, SH2D2A, SH2D3C, SH2D5, SH2D6, SH3BGRL3, SH3BP1, SH3BP2, SH3BP5, SH3BP5L, SH3GLB2, SH3RF1, SH3TC1, SHANK2, SHARPIN, SHC1, SHC4, SHCBP1, SHISA4, SHISA5,
SHKBP1, SHMT1, SHMT2, SHOX2, SHQ1, SHROOM3, SIAE, SIAH1, SIAH2, SIDT1, SIDT2, SIGIRR, SIGLECL1, SIGMAR1, SIK2, SIK3, SIKE1, SIL1, SIN3A, SIN3B, SINHCAF, SIPA1, SIPA1L3, SIRAL1, SIRPB1,
SIRPB2, SIRPD, SIRT1, SIRT2, SIRT4, SIRT6, SIRT7, SKA3, SKAP2, SKIC2, SKIC3, SKIC8, SKIDA1, SKIL, SKP1, SKP2, SLAIN2, SLAMF8, SLAMF9, SLBP, SLC10A7, SLC12A2, SLC12A4, SLC12A6, SLC12A7,
SLC12A9, SLC13A4, SLC15A3, SLC15A4, SLC16A1, SLC16A3, SLC16A4, SLC16A5, SLC16A6, SLC16A7, SLC17A9, SLC19A1, SLC1A5, SLC1A6, SLC20A1, SLC20A2, SLC22A13, SLC22A15, SLC22A16, SLC22A2, SLC22A23, SLC22A4, SLC22A5, SLC23A1, SLC23A3,
SLC24A1, SLC24A5, SLC25A1, SLC25A10, SLC25A11, SLC25A17, SLC25A19, SLC25A22, SLC25A23, SLC25A24, SLC25A25, SLC25A27, SLC25A28, SLC25A29, SLC25A3, SLC25A32, SLC25A34, SLC25A35, SLC25A36, SLC25A37, SLC25A39, SLC25A40, SLC25A42, SLC25A44, SLC25A45,
SLC25A46, SLC25A5, SLC25A51, SLC25A6, SLC26A2, SLC26A7, SLC26A8, SLC26A9, SLC27A1, SLC27A3, SLC27A4, SLC27A5, SLC2A1, SLC2A10, SLC2A11, SLC2A3, SLC2A4RG, SLC2A5, SLC2A9, SLC30A5, SLC30A6, SLC30A7, SLC33A1, SLC33A2, SLC35A2,
SLC35A5, SLC35B1, SLC35B2, SLC35D2, SLC35D3, SLC35E1, SLC35E2A, SLC35E2B, SLC35E3, SLC35F2, SLC35F5, SLC35G2, SLC35G5, SLC35H1, SLC36A1, SLC36A4, SLC37A2, SLC38A1, SLC38A10, SLC38A12, SLC38A2, SLC38A3, SLC38A5, SLC38A6, SLC39A1,
SLC39A10, SLC39A13, SLC39A14, SLC39A2, SLC39A3, SLC39A4, SLC39A5, SLC39A6, SLC39A7, SLC39A9, SLC3A1, SLC3A2, SLC41A2, SLC41A3, SLC43A2, SLC43A3, SLC44A1, SLC44A2, SLC44A3, SLC44A4, SLC48A1, SLC49A3, SLC4A1, SLC4A2, SLC4A3,
SLC4A7, SLC4A8, SLC50A1, SLC51A, SLC5A1, SLC5A10, SLC5A11, SLC5A2, SLC5A6, SLC60A1, SLC60A2, SLC66A1, SLC66A2, SLC66A3, SLC67A1, SLC67A2, SLC6A20, SLC6A3, SLC6A6, SLC6A8, SLC71A1, SLC75A1, SLC7A1, SLC7A11, SLC7A2,
SLC7A5, SLC7A6, SLC7A6OS, SLC7A7, SLC7A9, SLC8A1, SLC8B1, SLC9A1, SLC9A5, SLC9B1, SLC9B2, SLC9C1, SLC9D1, SLCO3A1, SLCO4A1, SLCO6A1, SLF1, SLFN11, SLFN12, SLFN5, SLFNL1, SLIRP-OT1, SLK, SLTM, SLU7,
SLX9, SMAD2, SMAD3, SMAD4, SMAD6, SMAD7, SMAP1, SMAP2, SMARCA2, SMARCA4, SMARCA5, SMARCAL1, SMARCB1, SMARCC1, SMARCC2, SMARCD2, SMARCD3, SMARCE1, SMC1A, SMC1B, SMC4, SMC6, SMG1, SMG5, SMG7,
SMG8, SMG9, SMIM12, SMIM15, SMIM19, SMIM26, SMIM29, SMIM32, SMIM33, SMIM7, SMIM8, SMNDC1, SMOX, SMPD1, SMPD2, SMPD3, SMPD4, SMPDL3A, SMTN, SMURF1, SMYD3, SMYD4, SNAI2, SNAP23, SNAP29,
SNAP47, SNAPC3, SNAPC4, SNAPC5, SNAPIN, SND1, SNED1, SNF8, SNORC, SNRK, SNRNP200, SNRNP25, SNRNP40, SNRNP70, SNRPA, SNRPA1, SNRPB, SNRPB2, SNRPC, SNRPD1, SNRPD2, SNRPE, SNRPG, SNTB2, SNTG2,
SNTN, SNU13, SNUPN, SNX1, SNX10, SNX11, SNX13, SNX14, SNX16, SNX17, SNX19, SNX21, SNX22, SNX24, SNX4, SNX5, SNX6, SOAT1, SOCS4, SOCS6, SOCS7, SOD1, SOD2, SOHLH2, SON,
SORBS3, SORCS2, SORL1, SORT1, SOX10, SOX12, SOX13, SOX15, SOX30, SOX5, SOX6, SOX7, SOX9, SP1, SP100, SP110, SP140, SP2, SP3, SP9, SPA17, SPAAR, SPACA1, SPACA5, SPACA6,
SPACDR, SPAG1, SPAG4, SPAG5, SPAG6, SPAG7, SPAG8, SPAG9, SPANXB1, SPART, SPATA1, SPATA17, SPATA18, SPATA21, SPATA24, SPATA31G1, SPATA31J1, SPATA32, SPATA4, SPATA6, SPATA6L, SPATA7, SPATC1L, SPATS2, SPCS1,
SPCS2, SPDYA, SPECC1, SPEF1, SPEF2, SPEN, SPESP1, SPG11, SPG21, SPG7, SPHK1, SPHK2, SPI1, SPIB, SPIDR, SPIN1, SPIN2B, SPINDOC, SPIRE1, SPIRE2, SPMIP1, SPMIP4, SPN, SPNS1, SPNS2,
SPOCD1, SPOCK2, SPON1, SPON2, SPOUT1, SPRED2, SPRED3, SPRTN, SPRY4, SPRYD7, SPSB1, SPSB2, SPSB3, SPTAN1, SPTB, SPTBN5, SPTLC2, SPTSSB, SPTY2D1, SQLE, SQOR, SQSTM1, SRA1, SRC, SRCAP,
SRCIN1, SRD5A3, SREBF1, SREBF2, SREK1, SREK1IP1, SRGAP1, SRGAP2, SRM, SRP14, SRP19, SRP54, SRP68, SRP72, SRP9, SRPK1, SRPK2, SRPK3, SRPRA, SRR, SRRD, SRRM1, SRRM2, SRRM3, SRRM5,
SRRT, SRSF1, SRSF10, SRSF11, SRSF2, SRSF3, SRSF4, SRSF5, SRSF7, SRSF9, SS18L1, SS18L2, SSB, SSBP1, SSBP2, SSBP3, SSBP4, SSC5D, SSH2, SSH3, SSPOP, SSR3, SSR4, SSRP1, SSTR1,
SSU72, SSU72L6, ST13, ST14, ST18, ST20, ST3GAL1, ST3GAL2, ST3GAL3, ST3GAL4, ST3GAL6, ST6GALNAC2, ST6GALNAC4, ST6GALNAC6, ST7, ST7L, ST8SIA1, STAB1, STAB2, STAC3, STAG1, STAG2, STAG3, STAP2, STARD10,
STARD13, STARD3NL, STARD5, STARD6, STARD7, STARD9, STAT1, STAT2, STAT3, STAT4, STAT6, STAU1, STAU2, STEAP2, STIL, STIM2, STIMATE, STIMATE-MUSTN1, STING1, STIP1, STK10, STK11, STK11IP, STK17A, STK17B,
STK24, STK25, STK31, STK38L, STK40, STMN1, STMN3, STMP1, STN1, STOML2, STON1, STOX1, STPG4, STRADA, STRADB, STRIP1, STRIP2, STRN3, STRN4, STT3A, STT3B, STUB1, STUM, STX10, STX11,
STX16, STX18, STX1A, STX1B, STX2, STX3, STX4, STX5, STX6, STX8, STXBP1, STXBP2, STXBP4, STXBP5, STXBP6, STYK1, STYX, STYXL1, STYXL2, SUB1, SUCLA2, SUCO, SUDS3, SUGCT, SUGP2,
SUGT1, SULF2, SULT1A1, SULT1A2, SULT2B1, SULT6B1, SUMF1, SUMF2, SUMO4, SUN2, SUN3, SUOX, SUPT16H, SUPT20H, SUPT3H, SUPT4H1, SUPT5H, SUPT6H, SUPV3L1, SURF1, SURF2, SURF6, SUSD1, SUSD2, SUSD3,
SUSD4, SUZ12, SVBP, SVOP, SVOPL, SWSAP1, SWT1, SYCE1L, SYCE2, SYCE3, SYCP2, SYDE1, SYDE2, SYF2, SYK, SYMPK, SYN3, SYNCRIP, SYNE1, SYNE4, SYNGAP1, SYNGR3, SYNGR4, SYNJ1, SYNJ2,
SYNJ2BP, SYNJ2BP-COX16, SYNM, SYNRG, SYT5, SYTL1, SYTL3, SYVN1, SZRD1, SZT2, TAB2, TACC1, TACC3, TACO1, TACR1, TADA1, TADA3, TAF10, TAF15, TAF1B, TAF1C, TAF1D, TAF2, TAF4, TAF5L,
TAF6, TAF6L, TAF9B, TAFA2, TAGAP, TAGLN, TAGLN2, TAGLN3, TAL1, TALDO1, TANC1, TANGO2, TANK, TAOK2, TAOK3, TAP2, TAPBP, TAPBPL, TAPT1, TARBP1, TARBP2, TARDBP, TARS1, TARS2, TAS1R3,
TASOR, TASOR2, TATDN1, TATDN3, TAX1BP1, TAX1BP3, TBC1D1, TBC1D10A, TBC1D10B, TBC1D13, TBC1D14, TBC1D16, TBC1D17, TBC1D19, TBC1D2, TBC1D22A, TBC1D24, TBC1D28, TBC1D2B, TBC1D31, TBC1D32, TBC1D5, TBC1D8, TBC1D9, TBC1D9B,
TBCD, TBCE, TBCEL, TBCK, TBK1, TBL1X, TBL1XR1, TBL2, TBL3, TBP, TBPL1, TBPL2, TBR1, TBX1, TBX15, TBX18, TBX6, TBXT, TCAIM, TCAP, TCEA2, TCEAL3, TCEANC2, TCERG1, TCF12,
TCF20, TCF25, TCF3, TCF4, TCF7, TCF7L2, TCHP, TCIRG1, TCN2, TCOF1, TCP1, TCP11L1, TCP11L2, TCTA, TCTN1, TCTN3, TDG, TDP1, TDRD12, TDRD6, TDRD7, TDRD9, TEAD2, TECPR1, TECR,
TEDC1, TEDC2, TEF, TEFM, TEKT1, TEKTIP1, TELO2, TEN1, TENT4A, TENT5A, TENT5C, TEP1, TERB1, TERF2, TERT, TES, TESK2, TESMIN, TET3, TEX10, TEX2, TEX22, TEX264, TEX28, TEX29,
TEX30, TEX38, TEX52, TEX54, TEX9, TFAP2A, TFAP2C, TFAP4, TFB2M, TFDP1, TFDP2, TFEB, TFEC, TFG, TFIP11, TFPI, TFPT, TFRC, TG, TGFB1, TGFB2, TGFB3, TGFBI, TGFBR3L, TGIF1,
TGIF2, TGM7, TGOLN2, TGS1, THADA, THAP1, THAP10, THAP11, THAP12, THAP2, THAP3, THAP4, THAP5, THAP6, THAP7, THAP8, THAP9, THBS1, THBS2, THBS3, THBS4, THEM6, THEMIS2, THG1L, THNSL1,
THNSL2, THOC1, THOC3, THOC5, THOC6, THOC7, THOP1, THPO, THRAP3, THRB, THSD1, THSD4, THTPA, THUMPD3, THYN1, TIA1, TIAL1, TIAM2, TICAM1, TICAM2, TICRR, TIE1, TIFA, TIGD1, TIGD3,
TIGD4, TIGD6, TIGD7, TIMM13, TIMM17A, TIMM21, TIMM22, TIMM29, TIMM44, TIMM50, TIMM8A, TIMM8B, TIMMDC1, TINF2, TIPARP, TIPIN, TIRAP, TJAP1, TJP1, TJP2, TJP3, TK1, TK2, TKFC, TKT,
TKTL1, TLCD1, TLCD2, TLCD3A, TLCD3B, TLCD4, TLCD4-RWDD3, TLDC2, TLE3, TLE4, TLE5, TLE6, TLK1, TLK2, TLL2, TLN1, TLR2, TLR9, TM2D1, TM2D2, TM2D3, TM4SF1, TM4SF19, TM6SF2, TM7SF2,
TM9SF1, TM9SF4, TMA16, TMBIM1, TMBIM4, TMBIM6, TMC3, TMC4, TMC6, TMC8, TMCC2, TMCO1, TMCO2, TMCO6, TMED1, TMED10, TMED2, TMED4, TMED5, TMED6, TMED8, TMEFF1, TMEM101, TMEM105, TMEM106A,
TMEM11, TMEM115, TMEM116, TMEM119, TMEM120A, TMEM120B, TMEM121, TMEM123, TMEM126A, TMEM128, TMEM129, TMEM131, TMEM132A, TMEM134, TMEM138, TMEM143, TMEM145, TMEM147, TMEM14A, TMEM14EP, TMEM150A, TMEM161A, TMEM165, TMEM167A, TMEM167B,
TMEM168, TMEM17, TMEM170B, TMEM179B, TMEM18, TMEM182, TMEM183A, TMEM184A, TMEM184B, TMEM185B, TMEM187, TMEM190, TMEM191C, TMEM198, TMEM201, TMEM208, TMEM209, TMEM210, TMEM214, TMEM216, TMEM218, TMEM219, TMEM222, TMEM223, TMEM230,
TMEM240, TMEM242, TMEM243, TMEM247, TMEM248, TMEM25, TMEM258, TMEM259, TMEM263, TMEM265, TMEM267, TMEM268, TMEM269, TMEM275, TMEM33, TMEM35B, TMEM39B, TMEM41A, TMEM41B, TMEM42, TMEM44, TMEM50B, TMEM51, TMEM53, TMEM59,
TMEM60, TMEM62, TMEM63A, TMEM64, TMEM67, TMEM68, TMEM69, TMEM70, TMEM79, TMEM80, TMEM86B, TMEM87A, TMEM87B, TMEM88, TMEM8B, TMEM9, TMEM91, TMEM92, TMEM94, TMEM97, TMEM9B, TMF1, TMOD3, TMOD4, TMPO,
TMPRSS9, TMSB4X, TMTC1, TMTC3, TMUB2, TMX2, TMX3, TNFAIP1, TNFRSF10C, TNFRSF13C, TNFRSF14, TNFRSF1A, TNFRSF25, TNFRSF4, TNFRSF6B, TNFSF10, TNFSF13B, TNIP1, TNIP2, TNK2, TNKS, TNNC2, TNNI1, TNNI3K, TNNT1,
TNNT2, TNNT3, TNPO1, TNPO2, TNPO3, TNRC18, TNRC6A, TNRC6B, TNRC6C, TNS1, TNS2, TNS3, TNS4, TNXB, TOB1, TOB2, TOE1, TOGARAM2, TOM1, TOMM20, TOMM20L, TOMM22, TOMM34, TOMM40, TOMM40L,
TOMM5, TOMM6, TOMM7, TONSL, TOP1, TOP1MT, TOP2A, TOP2B, TOP3A, TOP3B, TOPAZ1, TOPBP1, TOPORS, TOR1A, TOR1AIP1, TOR1AIP2, TOR1B, TOR2A, TOR3A, TOR4A, TOX4, TP53, TP53BP1, TP53BP2, TP53I13,
TP53INP1, TP53RK, TPBG, TPCN1, TPD52, TPGS1, TPGS2, TPI1, TPM1, TPM2, TPM3, TPM4, TPP1, TPP2, TPPP, TPPP3, TPR, TPRA1, TPRG1, TPRKB, TPRN, TPSG1, TPST1, TPST2, TPT1,
TRA2A, TRA2B, TRABD, TRABD2A, TRAF2, TRAF3, TRAF3IP2, TRAF3IP3, TRAF4, TRAF5, TRAF6, TRAF7, TRAFD1, TRAK1, TRAK2, TRAM1, TRAP1, TRAPPC1, TRAPPC10, TRAPPC12, TRAPPC14, TRAPPC2, TRAPPC2B, TRAPPC2L, TRAPPC3,
TRAPPC4, TRAPPC5, TRAPPC8, TRAPPC9, TRAV4, TRBC2, TRBV7-3, TRBV9, TREH, TREM1, TREM2, TREML1, TRERF1, TREX1, TRGJ1, TRGV1, TRGV2, TRGV5, TRGV8, TRHDE, TRIAP1, TRIB1, TRIB2, TRIB3, TRIM11,
TRIM13, TRIM16, TRIM16L, TRIM17, TRIM2, TRIM21, TRIM24, TRIM25, TRIM27, TRIM28, TRIM29, TRIM3, TRIM32, TRIM33, TRIM35, TRIM36, TRIM37, TRIM4, TRIM41, TRIM45, TRIM46, TRIM47, TRIM5, TRIM52, TRIM56,
TRIM59, TRIM65, TRIM66, TRIM73, TRIM74, TRIOBP, TRIP10, TRIP11, TRIP13, TRIP4, TRIP6, TRIQK, TRIR, TRIT1, TRMO, TRMT1, TRMT10B, TRMT10C, TRMT11, TRMT112, TRMT2A, TRMT44, TRMT5, TRMT61A, TRMU,
TRNAU1AP, TRNP1, TRNT1, TROAP, TRPC4AP, TRPM2, TRPM4, TRPM7, TRPT1, TRPV2, TRRAP, TRUB2, TSC2, TSC22D2, TSC22D4, TSEN15, TSEN34, TSFM, TSG101, TSGA10, TSHZ2, TSLIG3B, TSLIG3C, TSN, TSNAX,
TSNAXIP1, TSPAN1, TSPAN10, TSPAN14, TSPAN18, TSPAN19, TSPAN31, TSPAN32, TSPAN4, TSPOAP1, TSPYL5, TSR1, TSR3, TSSC4, TSSK2, TSSK3, TSSK4, TSSK6, TSTD1, TSTD2, TSTD3P, TTBK1, TTC13, TTC14, TTC17,
TTC21A, TTC23, TTC23L, TTC24, TTC27, TTC28, TTC3, TTC31, TTC32, TTC33, TTC36, TTC39A, TTC39C, TTC4, TTC5, TTC7A, TTC9C, TTF2, TTI1, TTI2, TTK, TTL, TTLL1, TTLL11, TTLL12,
TTLL13, TTLL3, TTLL4, TTLL5, TTLL8, TTLL9, TTPAL, TTYH1, TTYH2, TTYH3, TUBA1A, TUBA1B, TUBA1C, TUBA4B, TUBA8, TUBB, TUBB1, TUBB3, TUBB6, TUBD1, TUBE1, TUBG2, TUBGCP3, TUBGCP4, TUBGCP5,
TUBGCP6, TUFM, TULP2, TULP3, TULP4, TUSC1, TUSC2, TUT1, TUT4, TVP23A, TVP23B, TWF2, TWIST1, TXLNA, TXLNG, TXN, TXN2, TXNDC11, TXNDC12, TXNDC15, TXNDC17, TXNDC5, TXNDC9, TXNIP, TXNL4A,
TXNL4B, TXNRD1, TXNRD2, TYK2, TYMP, TYMS, TYSND1, TYW5, TZMP1, U2AF2, U2SURP, UBA1, UBA2, UBA5, UBA52, UBA7, UBAC2, UBALD1, UBAP2, UBAP2L, UBB, UBC, UBE2B, UBE2C, UBE2D3,
UBE2D4, UBE2E1, UBE2F, UBE2F-SCLY, UBE2G1, UBE2G2, UBE2I, UBE2J1, UBE2J2, UBE2K, UBE2M, UBE2N, UBE2O, UBE2Q1, UBE2Q2, UBE2R2, UBE2S, UBE2T, UBE2V1, UBE2W, UBE2Z, UBE3A, UBE3B, UBE3C, UBE4A,
UBE4B, UBFD1, UBL7, UBLCP1, UBN1, UBN2, UBP1, UBQLN1, UBR2, UBR4, UBR5, UBR7, UBTD2, UBTF, UBXN11, UBXN2A, UBXN2B, UBXN4, UBXN6, UBXN8, UCHL5, UCK1, UCK2, UCKL1, UCP2,
UFC1, UFL1, UFSP1, UFSP2, UGDH, UGP2, UGT1A6, UHMK1, UHRF2, UIMC1, ULK3, ULK4, UMAD1, UNC119, UNC119B, UNC13D, UNC45A, UNC50, UNC5A, UNC5CL, UNC93A, UNC93B1, UNG, UNK, UNKL,
UPF1, UPF3A, UPK1A, UPK2, UPK3B, UPK3BL1, UPP1, UQCC3, UQCC5, UQCC6, UQCR10, UQCR11, UQCRB, UQCRC1, UQCRC2, UQCRH, UQCRQ, URB1, URB2, URGCP, URGCP-MRPS24, URI1, UROD, USB1, USE1,
USF1, USF2, USP11, USP12, USP13, USP14, USP15, USP16, USP17L18, USP17L23, USP17L24, USP19, USP2, USP20, USP21, USP22, USP25, USP28, USP3, USP30, USP32, USP33, USP34, USP35, USP36,
USP38, USP39, USP4, USP40, USP42, USP45, USP48, USP49, USP50, USP53, USP6, USP7, USP8, USP9X, USPL1, UTP15, UTP18, UTP23, UTP4, UTP6, UTRN, UTY, UVRAG, UVSSA, UXS1,
VAMP1, VAMP4, VAMP5, VAMP7, VAMP8, VANGL1, VAPA, VARS1, VARS2, VASH2, VASP, VAT1, VAV1, VAV3, VCL, VCP, VCPIP1, VCPKMT, VDAC1, VDAC2, VDAC3, VEGFA, VEGFB, VEZF1, VGLL3,
VGLL4, VHL, VILL, VIM, VIRMA, VMA12, VMAC, VMP1, VPS11, VPS13A, VPS13B, VPS13D, VPS26B, VPS26C, VPS28, VPS29, VPS33A, VPS33B, VPS35, VPS35L, VPS36, VPS37A, VPS37B, VPS37C, VPS39,
VPS45, VPS4A, VPS50, VPS51, VPS52, VPS53, VPS54, VPS72, VPS8, VPS9D1, VRK2, VRK3, VSIG10, VSIG2, VSIG4, VSIR, VSTM5, VTA1, VTI1B, VTN, VWA3B, VWA5B1, VWA5B2, VWA7, VWCE,
WAC, WARS1, WARS2, WAS, WASF1, WASHC4, WASHC5, WASL, WBP1, WBP1L, WBP2, WBP2NL, WBP4, WDFY1, WDFY2, WDFY3, WDHD1, WDPCP, WDR1, WDR11, WDR12, WDR13, WDR18, WDR19, WDR24,
WDR25, WDR26, WDR27, WDR3, WDR33, WDR35, WDR36, WDR37, WDR38, WDR4, WDR41, WDR43, WDR45, WDR45B, WDR46, WDR47, WDR48, WDR49, WDR53, WDR54, WDR55, WDR59, WDR5B, WDR6, WDR62,
WDR64, WDR73, WDR74, WDR75, WDR77, WDR82, WDR83, WDR83OS, WDR87, WDR90, WDR91, WDR97, WDTC1, WEE1, WFDC11, WFDC3, WFIKKN1, WHAMM, WHR1, WIPF2, WIPI2, WIZ, WNK1, WNK4, WNT11,
WNT2B, WRAP53, WSB1, WSB2, WT1, WTAP, WTIP, WWC1, WWOX, WWP2, WWTR1, XAB2, XBP1, XG, XIAP, XKR6, XKR9, XPC, XPO1, XPO5, XPO6, XPO7, XPOT, XRCC1, XRCC3,
XRCC4, XRCC5, XRCC6, XRN1, XRN2, XRRA1, XXYLT1, XYLT1, XYLT2, YAP1, YARS1, YBEY, YBX1, YBX3, YEATS2, YEATS4, YIF1A, YIF1B, YIPF2, YIPF3, YIPF4, YIPF7, YJEFN3, YJU2B, YKT6,
YLPM1, YME1L1, YPEL4, YPEL5, YRDC, YTHDC1, YTHDF2, YTHDF3, YWHAB, YWHAE, YWHAH, YWHAQ, YWHAZ, YY1, YY1AP1, ZACN, ZAR1, ZBBX, ZBED1, ZBED10P, ZBED11, ZBED4, ZBED5, ZBED6, ZBED8,
ZBED8L, ZBTB1, ZBTB10, ZBTB11, ZBTB12, ZBTB14, ZBTB17, ZBTB18, ZBTB2, ZBTB20, ZBTB22, ZBTB25, ZBTB35, ZBTB37, ZBTB38, ZBTB4, ZBTB41, ZBTB43, ZBTB44, ZBTB45, ZBTB46, ZBTB47, ZBTB48, ZBTB5, ZBTB6,
ZBTB9, ZC2HC1C, ZC3H10, ZC3H11A, ZC3H12A, ZC3H12D, ZC3H14, ZC3H15, ZC3H18, ZC3H3, ZC3H4, ZC3H6, ZC3H7A, ZC3HAV1, ZC3HAV1L, ZCCHC2, ZCCHC3, ZCCHC4, ZCCHC8, ZCCHC9, ZCWPW1, ZCWPW2, ZDHHC1, ZDHHC11, ZDHHC12,
ZDHHC14, ZDHHC16, ZDHHC17, ZDHHC2, ZDHHC21, ZDHHC24, ZDHHC3, ZDHHC5, ZDHHC7, ZDHHC8, ZEB1, ZEB2, ZER1, ZFAND1, ZFAND2A, ZFAND2B, ZFAND3, ZFAND5, ZFAND6, ZFAT, ZFC3H1, ZFHX2, ZFP1, ZFP14, ZFP30,
ZFP36, ZFP36L1, ZFP36L2, ZFP69, ZFP69B, ZFP90, ZFP91, ZFP91-CNTF, ZFPL1, ZFR, ZFTRAF1, ZFX, ZFYVE1, ZFYVE16, ZFYVE19, ZFYVE21, ZFYVE27, ZFYVE28, ZFYVE9, ZGPAT, ZHX1, ZHX1-C8orf76, ZIC2, ZIK1, ZKSCAN1,
ZKSCAN2, ZKSCAN5, ZKSCAN7, ZMAT2, ZMAT5, ZMIZ1, ZMIZ2, ZMPSTE24, ZMYM1, ZMYM2, ZMYM5, ZMYND10, ZMYND12, ZMYND19, ZMYND8, ZNF100, ZNF101, ZNF106, ZNF117, ZNF12, ZNF121, ZNF124, ZNF133, ZNF134, ZNF141,
ZNF142, ZNF143, ZNF146, ZNF148, ZNF155, ZNF16, ZNF160, ZNF165, ZNF174, ZNF175, ZNF177, ZNF181, ZNF182, ZNF185, ZNF19, ZNF195, ZNF2, ZNF20, ZNF200, ZNF205, ZNF207, ZNF211, ZNF213, ZNF217, ZNF219,
ZNF22, ZNF223, ZNF224, ZNF225, ZNF226, ZNF23, ZNF233, ZNF235, ZNF236, ZNF239, ZNF24, ZNF248, ZNF250, ZNF251, ZNF253, ZNF254, ZNF26, ZNF263, ZNF266, ZNF267, ZNF274, ZNF275, ZNF276, ZNF277, ZNF280B,
ZNF280D, ZNF281, ZNF284, ZNF286A, ZNF292, ZNF3, ZNF300, ZNF316, ZNF317, ZNF32, ZNF324, ZNF324B, ZNF331, ZNF333, ZNF337, ZNF34, ZNF343, ZNF345, ZNF35, ZNF354A, ZNF362, ZNF367, ZNF37A, ZNF384, ZNF385A,
ZNF385C, ZNF391, ZNF394, ZNF395, ZNF398, ZNF407, ZNF41, ZNF410, ZNF414, ZNF425, ZNF428, ZNF429, ZNF431, ZNF432, ZNF433, ZNF44, ZNF440, ZNF444, ZNF445, ZNF446, ZNF45, ZNF451, ZNF460, ZNF461, ZNF473,
ZNF48, ZNF480, ZNF484, ZNF486, ZNF487, ZNF490, ZNF491, ZNF493, ZNF496, ZNF497, ZNF500, ZNF510, ZNF512, ZNF513, ZNF514, ZNF516, ZNF517, ZNF518A, ZNF521, ZNF526, ZNF527, ZNF528, ZNF532, ZNF540, ZNF544,
ZNF546, ZNF547, ZNF549, ZNF552, ZNF554, ZNF561, ZNF562, ZNF563, ZNF564, ZNF565, ZNF567, ZNF568, ZNF569, ZNF57, ZNF570, ZNF571, ZNF574, ZNF575, ZNF576, ZNF577, ZNF580, ZNF581, ZNF584, ZNF585B, ZNF586,
ZNF587, ZNF587B, ZNF589, ZNF592, ZNF598, ZNF605, ZNF609, ZNF611, ZNF620, ZNF621, ZNF622, ZNF623, ZNF638, ZNF644, ZNF646, ZNF653, ZNF654, ZNF655, ZNF660, ZNF668, ZNF669, ZNF671, ZNF672, ZNF675, ZNF678,
ZNF682, ZNF684, ZNF687, ZNF688, ZNF689, ZNF691, ZNF692, ZNF695, ZNF696, ZNF7, ZNF700, ZNF701, ZNF706, ZNF707, ZNF709, ZNF71, ZNF710, ZNF721, ZNF724, ZNF729, ZNF736, ZNF749, ZNF75A, ZNF76, ZNF761,
ZNF763, ZNF764, ZNF765, ZNF768, ZNF77, ZNF770, ZNF774, ZNF775, ZNF776, ZNF778, ZNF780A, ZNF780B, ZNF782, ZNF783, ZNF784, ZNF785, ZNF786, ZNF787, ZNF789, ZNF79, ZNF790, ZNF791, ZNF799, ZNF8, ZNF800,
ZNF804A, ZNF808, ZNF814, ZNF821, ZNF823, ZNF829, ZNF83, ZNF830, ZNF837, ZNF839, ZNF84, ZNF841, ZNF843, ZNF846, ZNF860, ZNF862, ZNF865, ZNF875, ZNF888, ZNF93, ZNFX1, ZNG1A, ZNHIT1, ZNHIT2, ZNHIT3,
ZNRD2, ZNRF2, ZNRF3, ZP1, ZPR1, ZRANB2, ZRSR2, ZSCAN21, ZSCAN22, ZSCAN25, ZSCAN29, ZSCAN30, ZSCAN31, ZSCAN32, ZSWIM1, ZSWIM8, ZW10, ZWILCH, ZXDC, ZYX, ZZEF1, ZZZ3
